GO term: double-strand break repair
Species: Dictyostelium discoideum
Database: Gene Ontology annotations
Description: The repair of double-strand breaks in DNA via homologous and nonhomologous mechanisms to reform a continuous DNA helix.
Identifier: GO:0006302
Parent terms: is a DNA repair
Child terms with annotated genes: double-strand break repair via homologous recombination (60); DNA double-strand break processing (6); double-strand break repair via nonhomologous end joining (16); double-strand break repair via single-strand annealing (4); mitochondrial double-strand break repair (1); double-strand break repair involved in meiotic recombination (2)
Aspect: biological process
Evidence codes: IBA biological aspect of ancestor; IEA electronic annotation; IGI genetic interaction; IMP mutant phenotype; ISS sequence or structural similarity

Genes annotated directly (11):
- adprt1A (NAD+ ADP-ribosyltransferase): involved in, IGI with adprt2 PMID:21807880; IMP PMID:21807880; IBA
- DDB_G0293866 (hypothetical protein): involved in, IEA; IBA
- ddx1 (DEAD/DEAH box helicase): involved in, ISS
- dnapkcs (DNA-dependent protein kinase subunit): involved in, IBA; IEA
- ku70 (ATP-dependent DNA helicase): involved in, IMP PMID:21807880
- ku80 (ATP-dependent DNA helicase): involved in, IMP PMID:21807880
- mre11 (3'-5' exonuclease): acts upstream of or within, ISS | involved in, IEA
- PNKP (SAP DNA-binding domain-containing protein): acts upstream of or within, ISS
- polB (DNA polymerase X family protein): acts upstream of or within, ISS
- rad50 (DNA recombination/repair protein): involved in, IEA; ISS; IBA
- xrcc4 (hypothetical protein): acts upstream of or within, ISS PMID:16112620 | involved in, IEA

Genes annotated directly: involved in, IBA (7):
- adprt1B (NAD+ ADP-ribosyltransferase)
- arpG (actin related protein 8)
- DDB_G0269692 (hypothetical protein)
- polA (3'-5' exonuclease domain-containing protein)
- DDB_G0289141 (BRCT domain-containing protein)
- adprt3 (NAD+ ADP-ribosyltransferase)
- adprt4 (BRCT domain-containing protein)

Genes annotated directly: involved in, IEA (12):
- abcH3 (metallophosphoesterase domain-containing protein)
- DDB_G0269406 (hypothetical protein)
- DDB_G0277185 (hypothetical protein)
- DDB_G0283733 (hypothetical protein)
- DDB_G0284015 (BRCT domain-containing protein)
- DDB_G0284175 (hypothetical protein)
- DDB_G0284227 (hypothetical protein)
- DDB_G0284387 (hypothetical protein)
- DDB_G0284785 (hypothetical protein)
- DDB_G0287069 (hypothetical protein)
- ercc1 (DNA excision repair protein 1)
- mus81 (crossover junction endonuclease)

Further genes annotated to more specific terms (65):
- blm (ATP-dependent DNA helicase RecQ family protein)
- BRIP1 (DEAD/DEAH box helicase)
- cdc45 (cell division cycle protein 45)
- dclre1 (DNA repair metallo-beta-lactamase domain-containing protein)
- DDB_G0267556 (CHR group protein)
- DDB_G0268092 (hypothetical protein)
- DDB_G0268216 (hypothetical protein)
- DDB_G0270428 (hypothetical protein)
- DDB_G0272384 (ATP-dependent DNA helicase RecQ family protein)
- DDB_G0273139 (hypothetical protein)
- DDB_G0273611 (hypothetical protein)
- DDB_G0274195 (hypothetical protein)
- DDB_G0274275 (hypothetical protein)
- DDB_G0274351 (5'-3' exonuclease domain-containing protein)
- DDB_G0274841 (hypothetical protein)
- DDB_G0276689 (hypothetical protein)
- DDB_G0276977 (hypothetical protein)
- DDB_G0277533 (WD40 repeat-containing protein)
- DDB_G0279107 (hypothetical protein)
- DDB_G0279223 (OB fold-containing protein, nucleic acid binding)
- DDB_G0279231 (hypothetical protein)
- DDB_G0281151 (5'3'-exonuclease N- and I-domain-containing protein)
- DDB_G0282679 (hypothetical protein)
- DDB_G0282695 (hypothetical protein)
- DDB_G0283099 (HEAT repeat-containing protein)
- DDB_G0283749 (hypothetical protein)
- DDB_G0284139 (hypothetical protein)
- DDB_G0284507 (hypothetical protein)
- DDB_G0285287 (hypothetical protein)
- DDB_G0285657 (hypothetical protein)
- DDB_G0286539 (hypothetical protein)
- DDB_G0287071 (hypothetical protein)
- DDB_G0287633 (DSS1/SEM1 family protein)
- DDB_G0289341 (hypothetical protein)
- DDB_G0291466 (hypothetical protein)
- DDB_G0293300 (hypothetical protein)
- DDB_G0293414 (hypothetical protein)
- DDB_G0293624 (hypothetical protein)
- ercc4 (DNA excision repair protein 4)
- exdl2A (3'-5' exonuclease domain-containing protein)
- exdl2B (3'-5' exonuclease domain-containing protein)
- exo1 (5'3'-exonuclease N- and I-domain-containing protein)
- gins2 (GINS complex subunit 2)
- gins4 (GINS complex subunit 4)
- hus1 (checkpoint clamp complex protein)
- lig4 (BRCT domain-containing protein)
- mcm2 (MCM family protein)
- mcm3 (MCM family protein)
- mcm4 (MCM family protein)
- mcm5 (MCM family protein)
- mcm6 (MCM family protein)
- mcm7 (MCM family protein)
- mcm8 (MCM family protein)
- mcm9 (MCM family protein)
- polZ (DNA polymerase zeta catalytic subunit)
- ppp4C (protein phosphatase 4 catalytic subunit)
- rad54 (CHR group protein)
- rad54b (CHR group protein)
- rfa1 (OB fold-containing protein, nucleic acid binding)
- smc5 (AAA ATPase domain-containing protein)
- smc6 (AAA ATPase domain-containing protein)
- wrn (ATP-dependent DNA helicase RecQ family protein)
- xrcc1 (BRCT domain-containing protein)
- xrcc2 (AAA ATPase domain-containing protein)
- xrcc3 (AAA ATPase domain-containing protein)
